Organism: Rattus norvegicus
Source: Rat Genome Database disease ontology annotations
Evidence codes: ISO sequence orthology

Genes annotated directly (32):
- Adipoq (adiponectin, C1Q and collagen domain containing): ISO PMID:16982510
- Ager (advanced glycosylation end product-specific receptor): severity, ISO PMID:22337222
- Blk (BLK proto-oncogene, Src family tyrosine kinase): ISO from CTD PMID:22446961
- Btnl2 (butyrophilin-like 2): susceptibility, ISO PMID:19882345
- Ccr2 (C-C motif chemokine receptor 2): susceptibility, ISO PMID:17672867
- Ccr5 (C-C motif chemokine receptor 5): susceptibility, ISO PMID:15962231; ISO PMID:17672867 | treatment, ISO PMID:20628649
- Cd40 (CD40 molecule): ISO from CTD PMID:22446961 | susceptibility, ISO PMID:22645426
- Cd40lg (CD40 ligand): treatment, ISO PMID:12563087
- Clu (clusterin): treatment, ISO PMID:23956692
- Crp (C-reactive protein): susceptibility, ISO PMID:18710885
- Eln (elastin): ISO PMID:21356372
- Fcgr2a (Fc gamma receptor 2A): ISO from CTD PMID:22081228
- Flt1 (Fms related receptor tyrosine kinase 1): ISO PMID:11839635
- Hmgb1 (high mobility group box 1): ISO PMID:18720262
- Hp (haptoglobin): ISO PMID:20957478
- Hspa1a (heat shock protein family A (Hsp70) member 1A): ISO PMID:23870089
- Hspa1b (heat shock protein family A (Hsp70) member 1B): ISO PMID:23870089
- Hspa1l (heat shock protein family A (Hsp70) member 1 like): ISO PMID:23870089
- Il13 (interleukin 13): ISO PMID:21958311
- Il18 (interleukin 18): ISO PMID:19288449 | disease progression, ISO PMID:15345916 | susceptibility, ISO PMID:18484687
- Il1b (interleukin 1 beta): ISO PMID:22361326; ISO PMID:8777922
- Il4 (interleukin 4): treatment, ISO PMID:22367425
- Itpkc (inositol-trisphosphate 3-kinase C): ISO from CTD PMID:18084290
- Mbl1 (mannose binding lectin 1): ISO PMID:24721319
- Mbl2 (mannose binding lectin 2): ISO PMID:24721319 | susceptibility, ISO PMID:15144709
- Mmp9 (matrix metallopeptidase 9): ISO PMID:12626459; ISO PMID:18311803
- Nppb (natriuretic peptide B): ISO PMID:21410593
- Selp (selectin P): ISO PMID:20079717
- Timp1 (TIMP metallopeptidase inhibitor 1): ISO PMID:12626459
- Tlr4 (toll-like receptor 4): ISO PMID:18353240
- Tnf (tumor necrosis factor): ISO PMID:14703611; ISO PMID:8777922 | susceptibility, ISO PMID:18710885 | treatment, ISO PMID:14744383
- Vegfa (vascular endothelial growth factor A): ISO PMID:15470196

Shown not to apply (1):
- Hmox1 (heme oxygenase 1): no association, ISO PMID:14521259

Disease: Kawasaki disease
A lymphadenitis characterized by swelling of cervical lymph nodes in infants and young children and inflammation of medium-sized blood vessels and that symptoms of fever, congestion of ocular conjunctivae, reddening of lips, reddening of oral cavity, protuberance of tongue papillae and edema of extremities.
Identifier: DOID:13378
Synonyms: acute febrile MCLS; acute febrile mucocutaneous lymph node syndrome; infantile polyarteritis; Kawasaki's disease; Kawasaki syndrome; KD
Parent terms: is a lymphadenitis; is a syndrome; is a vasculitis; is a vascular skin disease
